Organism: Homo sapiens
Source: GenCC gene-disease validity submissions

Genes (1):
- TTN (titin): moderate (autosomal dominant, ClinGen) PMID:16949617 PMID:20551232

Disease: TTN-related myopathy, dominant-negative TTNsv
Identifier: MONDO:1060225
